Organism: Homo sapiens
Source: PathWhiz, Enrichment Map gene sets

Genes (18):
ALDOA ENO1 FBP1 G6PC1 GALM GAPDH GPI HK2 MDH2 MPC1 PANK4 PCK1 PGAM1 PGAM2 PGM1 SLC25A11 SLC2A2 TPI1

Pathway: Fructose-1,6-diphosphatase Deficiency
Identifier: PW122106
